# CONE-ROD SYNAPTIC DISORDER SYNDROME, CONGENITAL NONPROGRESSIVE

Organism: Rattus norvegicus
Source: Rat Genome Database disease ontology annotations
Evidence codes: ISO sequence orthology

A disease characterized by retinal and neurodevelopmental disease as well as occasional anomalies of glucose homeostasis. Patients exhibit low vision, photophobia, and nystagmus, and show an electronegative waveform in response to bright flash under dark adaptation on electroretinography, with severely reduced and delayed light-adapted responses. Neurodevelopmental features include poor to no language and autistic behaviors.

Genes annotated directly (1):
- Rims2 (regulating synaptic membrane exocytosis 2): ISO from OMIM; ISO from ClinVar PMID:25741868

Identifier: DOID:9003893
Synonyms: congenital nonprogressive cone-rod synaptic disorder syndrome; CRSDS
Parent terms: is a cone-rod dystrophy; is a Neurodevelopmental Disorders
